Organism: Homo sapiens
Source: Probes & Drugs

Targets (48):
- ABL1 (ABL proto-oncogene 1, non-receptor tyrosine kinase): biochemical pActivity 5.6
- ACVR1 (activin A receptor type 1): biochemical pActivity 6.2
- ALK (ALK receptor tyrosine kinase): biochemical pActivity 4.4
- BTK (Bruton tyrosine kinase): biochemical pActivity 4.5
- CAMK1D (calcium/calmodulin dependent protein kinase ID): biochemical pActivity 4.4
- CAMK2A (calcium/calmodulin dependent protein kinase II alpha): biochemical pActivity 4.7
- CDK5 (cyclin dependent kinase 5): biochemical pActivity 4.8
- CDK7 (cyclin dependent kinase 7): biochemical pActivity 4.6
- CDK9 (cyclin dependent kinase 9): biochemical pActivity 5.0
- CLK2 (CDC like kinase 2): biochemical pActivity 4.4
- CLK4 (CDC like kinase 4): biochemical pActivity 5.8
- CSF1R (colony stimulating factor 1 receptor): biochemical pActivity 5.7
- CSNK1A1 (casein kinase 1 alpha 1): biochemical pActivity 6.6
- DAPK3 (death associated protein kinase 3): biochemical pActivity 4.1
- DYRK1A (dual specificity tyrosine phosphorylation regulated kinase 1A): biochemical pActivity 4.5
- DYRK1B (dual specificity tyrosine phosphorylation regulated kinase 1B): biochemical pActivity 4.7
- FGFR1 (fibroblast growth factor receptor 1): biochemical pActivity 4.7
- FLT1 (fms related receptor tyrosine kinase 1): biochemical pActivity 4.8
- GSK3A (glycogen synthase kinase 3 alpha): biochemical pActivity 4.4
- GSK3B (glycogen synthase kinase 3 beta): biochemical pActivity 4.4
- IKBKE (inhibitor of nuclear factor kappa B kinase subunit epsilon): biochemical pActivity 4.2
- KDR (kinase insert domain receptor): biochemical pActivity 5.5
- LCK (LCK proto-oncogene, Src family tyrosine kinase): biochemical pActivity 5.5
- LRRK2 (leucine rich repeat kinase 2): biochemical pActivity 5.2
- LTK (leukocyte receptor tyrosine kinase): biochemical pActivity 4.8
- MAP2K1 (mitogen-activated protein kinase kinase 1): biochemical pActivity 6.1
- MAP2K2 (mitogen-activated protein kinase kinase 2): biochemical pActivity 5.2
- MAP4K2 (mitogen-activated protein kinase kinase kinase kinase 2): biochemical pActivity 4.6
- MAP4K4 (mitogen-activated protein kinase kinase kinase kinase 4): biochemical pActivity 5.0
- MAPK14 (mitogen-activated protein kinase 14): biochemical pActivity 4.6
- MAPK8 (mitogen-activated protein kinase 8): biochemical pActivity 4.5
- MAPK9 (mitogen-activated protein kinase 9): biochemical pActivity 4.5
- MET (MET proto-oncogene, receptor tyrosine kinase): biochemical pActivity 4.8
- MST1R (macrophage stimulating 1 receptor): biochemical pActivity 4.4
- NTRK1 (neurotrophic receptor tyrosine kinase 1): biochemical pActivity 5.3
- NTRK2 (neurotrophic receptor tyrosine kinase 2): biochemical pActivity 5.0
- NTRK3 (neurotrophic receptor tyrosine kinase 3): biochemical pActivity 4.7
- PDGFRA (platelet derived growth factor receptor alpha): biochemical pActivity 6.3
- PDGFRB (platelet derived growth factor receptor beta): biochemical pActivity 6.4
- PRKACA (protein kinase cAMP-activated catalytic subunit alpha): biochemical pActivity 5.1
- PRKD3 (protein kinase D3): biochemical pActivity 4.8
- PRKX (protein kinase cAMP-dependent X-linked catalytic subunit): biochemical pActivity 4.2
- RET (ret proto-oncogene): biochemical pActivity 5.5
- ROCK1 (Rho associated coiled-coil containing protein kinase 1): biochemical pActivity 4.7
- RPS6KA3 (ribosomal protein S6 kinase A3): biochemical pActivity 4.4
- TAOK1 (TAO kinase 1): biochemical pActivity 4.2
- TNK2 (tyrosine kinase non receptor 2): biochemical pActivity 5.1
- TYRO3 (TYRO3 protein tyrosine kinase): biochemical pActivity 5.2

Compound: PD120460
